Organism: Homo sapiens
Source: Harmonizome dataset HMDB Metabolites of Enzymes
Set type: metabolite
Association: protein-metabolite associations by manual literature curation
Measurement: association by literature curation

Genes (34):
APOA1, APOA4, APOA5, APOB, APOC3, APOE, CD36, CEL, CES1, CETP, CPT1A, CPT1B, CPT2, DGAT1, DGAT2, LIPA, LIPC, LIPE, LIPF, LIPG, LPL, MGLL, MOGAT1, MOGAT2, MOGAT3,
MTTP, P4HB, PLB1, PNLIP, PNLIPRP1, PNLIPRP2, PNPLA3, PNPLA4, SLC27A1

Set: TG(15:0/22:1(13Z)/22:6(4Z,7Z,10Z,13Z,16Z,19Z))
Link: http://www.hmdb.ca/metabolites/HMDB43364
